B4GALT4 (Homo sapiens): relations recorded in curated interaction databases

B4GALT4 interacts with C1orf54 (BioGRID) [PMID 33961781]; CCL3 (BioGRID) [PMID 33961781]; CGREF1 (BioGRID) [PMID 33961781]; CLDND1 (IntAct/BioGRID) [PMID 26186194, 28514442, 33961781]; CLEC11A (BioGRID) [PMID 33961781]; CRLF1 (BioGRID) [PMID 33961781]; CRP (BioGRID) [PMID 33961781]; CST8 (BioGRID) [PMID 33961781]; DNAJC3 (BioGRID) [PMID 33961781]; DNASE1L1 (BioGRID) [PMID 33961781]; GOLPH3 (BioGRID) [PMID 34473204]; GOLPH3L (BioGRID) [PMID 34473204]; HLA-DPA1 (IntAct/BioGRID) [PMID 26186194, 28514442, 33961781]; HS3ST1 (BioGRID) [PMID 33961781]; HSPA5 (IntAct/BioGRID) [PMID 28514442, 33961781]; HSPG2 (BioGRID) [PMID 33961781]; ITGA6 (IntAct/BioGRID) [PMID 26186194, 28514442, 33961781]; ITIH2 (BioGRID) [PMID 33961781]; LRRC8E (BioGRID) [PMID 33961781]; LY86 (BioGRID) [PMID 33961781]; MOV10 (BioGRID) [PMID 22658674]; NGLY1 (IntAct/BioGRID) [PMID 26186194, 28514442, 33961781]; NXF1 (BioGRID) [PMID 22658674]; PDGFRA (BioGRID) [PMID 33961781]; PIPSL (BioGRID) [PMID 33961781].
B4GALT4 interacts with PRG2 (BioGRID) [PMID 33961781]; RIGI (BioGRID) [PMID 32513696]; SCGB2A2 (BioGRID) [PMID 33961781]; SDF2L1 (IntAct/BioGRID) [PMID 28514442, 33961781]; SLURP1 (BioGRID) [PMID 33961781]; SORT1 (BioGRID) [PMID 33961781]; SP3 (BioGRID) [PMID 26186194]; STRN3 (IntAct/BioGRID) [PMID 28514442]; TGOLN2 (BioGRID) [PMID 35696571]; TMPRSS13 (BioGRID) [PMID 33961781]; ZNG1C (IntAct/BioGRID) [PMID 28514442, 33961781].